Organism: Homo sapiens
Source: ChEA3 tissue library, colon
Content: genes co-expressed with the factor in samples of this tissue

Co-expressed genes (300):
KCNAB3, SYN3, CCDC163, KANSL1L, SPMAP2L, HIGD2B, FDXACB1, TMEM17, ZNF566, SUPT20HL2, RP11-541E12.1, RPL37AP1, FAAP24, MAP3K15, AC037459.4, FRG2C, HAPLN2, TMEM239, EIF4BP9, FAR2P3, NKAPL, RFESD, ZNF528, ZNF540, U91328.2,
PMS2P2, ZNF324B, EFHB, SDR42E2, RBM14-RBM4, CIMIP2B, ZNF235, DEMA1, PROCA1, CORO6, KCNE4, RP11-195F19.5, RP11-174O3.3, UBE2F-SCLY, NIPSNAP3B, RP11-209A2.1, LIMS3, RAP2CP1, ADHFE1, RP11-97C18.1, FAM76A, ADRB2, TEC, CHMP1B2P, RP11-211N8.3,
NLRP14, WDR86, ABHD17AP6, RP1-313L4.4, PRR3, FMC1, CTD-2135J3.4, DUSP19, RP11-846F4.6, UNC79, RP11-290H9.2, CCDC142, ULK2, EP400P1, SLC9B1, ZNF595, ZNF250, SHF, MTERF2, NGF, RIBC2, PABPC5, CCDC8, HNRNPA1P36, CYB5D2,
CDC20B, KCTD7, C5orf34, DAAM1, STAG3L1, UST, FHL5, RP11-211G3.2, AC129778.2, ZNF791, KIAA0825, SYNPO2L, SLC25A41, AC009487.6, LDB3, EFCAB5, AP3B2, C16orf86, ABCB5, COL24A1, KLHL35, FBXO24, MROH8, CCDC127, ABHD5,
PDCD6IPP2, DTWD1, CEP295NL, STYXL1, ELMOD3, AC069368.3, CECR2, KHDRBS3, RUFY1, H2BC20P, RP11-729L2.2, PDHX, LINC02693, C9orf43, DENND6A, KCNJ16, FAM131A, AP4S1, ZNF248, USP51, NHEJ1, ZBED8, INTS6, ZBED8L, ODAD1,
ZNF525, PPP5D1P, NTMT1, HOXA2, WDR83, SH3BGR, AC010287.1, ZNF345, HNRNPKP4, LURAP1, USP42, ZNF674, CLHC1, SNAP47, TMUB2, SLC47A1, ZNF333, DNAL1, ZNF620, ZBTB16, COX18, PANK2, YPEL4, SPMIP6, ELP6,
FER1L5, ANGEL2, CBR4, NFX1, FHL3, MPP4, RNF115, METTL1, SDAD1P1, ZNF772, WDR74, ZC3H12D, APH1B, IFT22, TPTE2P5, NSUN4, EXTL1, GASK1A, COL8A2, RP11-455G16.1, WDR17, CTD-2554C21.1, DELEC1, RSRC2, RADIL,
SOX13, PCDHGC4, COQ7, PHYHD1, TRIM13, MEIOC, INPP5B, RIN2, CEP170P1, LRRC27, DUSP10, ANAPC15, SCN1B, ZNF875, ZNF728, MTHFR, CTD-3092A11.1, ZNF343, HSPB7, TMEM116, VSTM4, NUDT18, ZNF835, WHAMMP3, PDE8B,
ZNF432, GLB1L, ZNF605, ZNF707, RRP8, C2orf42, ZNF441, RNFT2, TERF1, ZNF568, NUDT13, LIN37, TBC1D7, USP6, PAPOLG, CETN3, FAM124A, HELQ, SEMA6C, ZNF542P, HOOK3, RP11-51L5.7, JAKMIP2, GPALPP1, ZNF426,
HPF1, BPI, CERS4, TGDS, ZNF260, CYP20A1, ZNF2, P2RX7, BEX4, CCT6B, TOR1AIP2, SLC25A45, MAGI2, RGPD5, PIAS3, ETV2, RELL1, YAF2, TMEM200B, TSSK6, LMBR1L, ZNF80, COQ10B, FOXO3B, IL23A,
TTC7B, DCAF10, FBXL4, ZNF555, PNCK, ASH2L, ZNF665, SLC30A4, ZKSCAN8P1, KIN, QRICH1, CHUK, ZNF891, EID2B, KCNB1, CCNH, SUOX, EMILIN3, ARSG, ZNF383, BTBD8, MAST1, RICTOR, RDH11, ASPA,
CYP46A1, UBE2D4, LNP1, ING1, ARHGAP22, CLN5, PXMP4, FAM228B, RP11-89K11.1, ITGB1BP2, AAK1, C3orf18, SLC7A14, ACVR2A, GARNL3, MDGA1, SPPL3, EFCAB13, MTO1, MIGA1, ZNF382, VASN, THUMPD1, PPP1R3F, ABRAXAS1

Transcription factor: ZNF570 (zinc finger protein 570)
